Tumor Predisposition Syndrome
Homo sapiens, Rat Genome Database disease ontology annotations

Identifier: DOID:9001329
Synonyms: TPDS
Parent terms: is a disease of cellular proliferation; is a syndrome; is a Genetic Predisposition to Disease
Child terms with annotated genes: mosaic variegated aneuploidy syndrome 7 with inflammation and tumor predisposition (1); rhabdoid tumor predisposition syndrome (3); Li-Fraumeni syndrome 2 (1); Tumor Predisposition Syndrome 2 (1); Tumor Predisposition Syndrome 1 (1)
Evidence codes: IAGP association of genotype and phenotype

Genes annotated directly (1):
- ATM (ATM serine/threonine kinase): IAGP from ClinVar PMID:10873394

Further genes annotated to more specific terms (7):
- BAP1 (BRCA1 associated deubiquitinase 1)
- CHEK2 (checkpoint kinase 2)
- HCCS-DT (HCCS divergent transcript)
- MAD1L1 (mitotic arrest deficient 1 like 1)
- MBD4 (methyl-CpG binding domain 4, DNA glycosylase)
- SMARCA4 (SWI/SNF related BAF chromatin remodeling complex subunit ATPase 4)
- SMARCB1 (SWI/SNF related BAF chromatin remodeling complex subunit B1)
